Olfactory receptors, family 52 (OR52)
Homo sapiens, HGNC gene groups

Identifier: HGNC group 165
Parent terms: subgroup of Olfactory receptors (OR)

Members (49):
- OR52X1P (olfactory receptor family 52 subfamily X member 1 pseudogene)
- OR52N4 (olfactory receptor family 52 subfamily N member 4)
- OR52K3P (olfactory receptor family 52 subfamily K member 3 pseudogene)
- OR52U1P (olfactory receptor family 52 subfamily U member 1 pseudogene)
- OR52B6 (olfactory receptor family 52 subfamily B member 6)
- OR52L1 (olfactory receptor family 52 subfamily L member 1)
- OR52R1 (olfactory receptor family 52 subfamily R member 1)
- OR52E1 (olfactory receptor family 52 subfamily E member 1 (gene/pseudogene))
- OR52Y1P (olfactory receptor family 52 subfamily Y member 1 pseudogene)
- OR52Z1 (olfactory receptor family 52 subfamily Z member 1 (gene/pseudogene))
- OR52N1 (olfactory receptor family 52 subfamily N member 1)
- OR52J2P (olfactory receptor family 52 subfamily J member 2 pseudogene)
- OR52D1 (olfactory receptor family 52 subfamily D member 1)
- OR52I1 (olfactory receptor family 52 subfamily I member 1)
- OR52A1 (olfactory receptor family 52 subfamily A member 1)
- OR52E3P (olfactory receptor family 52 subfamily E member 3 pseudogene)
- OR52N3P (olfactory receptor family 52 subfamily N member 3 pseudogene)
- OR52M1 (olfactory receptor family 52 subfamily M member 1)
- OR52B4 (olfactory receptor family 52 subfamily B member 4)
- OR52A5 (olfactory receptor family 52 subfamily A member 5)
- OR52I2 (olfactory receptor family 52 subfamily I member 2)
- OR52E4 (olfactory receptor family 52 subfamily E member 4)
- OR52K1 (olfactory receptor family 52 subfamily K member 1)
- OR52P2P (olfactory receptor family 52 subfamily P member 2 pseudogene)
- OR52S1P (olfactory receptor family 52 subfamily S member 1 pseudogene)
- OR52W1 (olfactory receptor family 52 subfamily W member 1)
- OR52K2 (olfactory receptor family 52 subfamily K member 2)
- OR52E6 (olfactory receptor family 52 subfamily E member 6)
- OR52V1P (olfactory receptor family 52 subfamily V member 1 pseudogene)
- OR52J3 (olfactory receptor family 52 subfamily J member 3)
- OR52M2P (olfactory receptor family 52 subfamily M member 2 pseudogene)
- OR52N5 (olfactory receptor family 52 subfamily N member 5)
- OR52Q1P (olfactory receptor family 52 subfamily Q member 1 pseudogene)
- OR52E5 (olfactory receptor family 52 subfamily E member 5)
- OR52E2 (olfactory receptor family 52 subfamily E member 2)
- OR52N2 (olfactory receptor family 52 subfamily N member 2)
- OR52P1 (olfactory receptor family 52 subfamily P member 1 (gene/pseudogene))
- OR52E7P (olfactory receptor family 52 subfamily E member 7 pseudogene)
- OR52B3P (olfactory receptor family 52 subfamily B member 3 pseudogene)
- OR52B5P (olfactory receptor family 52 subfamily B member 5 pseudogene)
- OR52J1P (olfactory receptor family 52 subfamily J member 1 pseudogene)
- OR52E8 (olfactory receptor family 52 subfamily E member 8)
- OR52L2P (olfactory receptor family 52 subfamily L member 2 pseudogene)
- OR52B2 (olfactory receptor family 52 subfamily B member 2)
- OR52H1 (olfactory receptor family 52 subfamily H member 1)
- OR52T1P (olfactory receptor family 52 subfamily T member 1 pseudogene)
- OR52H2P (olfactory receptor family 52 subfamily H member 2 pseudogene)
- OR52A4P (olfactory receptor family 52 subfamily A member 4 pseudogene)
- OR52B1P (olfactory receptor family 52 subfamily B member 1 pseudogene)
